Organism: Homo sapiens
Source: Enrichr library Rare Diseases AutoRIF Gene Lists
Set type: genes associated with a disease
Resource: https://amp.pharm.mssm.edu/geneshot/

Genes (27):
C2, C3, C5, C6, COIL, COL1A1, COL1A2, COL2A1, COL9A2, DCN, FGF2, FMOD, FYN, GAA, GOLGA2, HEYL, HP, MAL, MOK, SLC26A2, SLC26A3, SLC26A4, SLC26A5, SLC35B2, TAT,
TRIO, TRIP11

Gene set: Achondrogenesis
